Organism: Homo sapiens
Source: Harmonizome dataset GeneRIF Biological Term Annotations
Set type: biological term
Association: gene-biological term associations from literature-supported statements describing functions of genes
Measurement: association by literature curation

Genes (19):
AAAS, ABCA4, CHD7, EDN1, FBN1, FGFR2, FGFR3, KERA, LAMP2, NDP, PAX6, PMM1, RDH12, SALL1, SLC16A3, SLC16A7, TP63, TWIST1, VHL

Set: ophthalmic
